Bovine viral diarrhea virus 1-NADL: curated Gene Ontology annotations
Source: UniProt-GOA
Evidence codes: EXP inferred from experiment; IDA direct assay; IEP expression pattern; IPI physical interaction; ISS sequence or structural similarity

RNA stabilization (biological process, GO:0043489)
- P19711 (Genome polyprotein): involved in, IDA PMID:18033802

symbiont-mediated suppression of host cytoplasmic pattern recognition receptor signaling pathway via inhibition of IRF3 activity (biological process, GO:0039548)
- P19711: involved in, IDA PMID:17531282

symbiont-mediated suppression of host cytoplasmic pattern recognition receptor signaling pathway via inhibition of RIG-I activity (biological process, GO:0039540)
- P19711: involved in, IDA PMID:34097933

viral RNA genome replication (biological process, GO:0039694)
- P19711: involved in, IDA PMID:15070734

viral genome packaging (biological process, GO:0019072)
- P19711: involved in, IEP PMID:18032507

host cell Golgi apparatus (cellular component, GO:0044177)
- P19711: located in, IDA PMID:19887001

host cell cytoplasm (cellular component, GO:0030430)
- P19711: located in, ISS; located in, IDA PMID:19887001

host cell cytoplasmic vesicle (cellular component, GO:0044161)
- P19711: located in, IDA PMID:19887001

host cell membrane (cellular component, GO:0033644)
- P19711: located in, EXP PMID:10355762; located in, IDA PMID:19887001

host cell mitochondrion (cellular component, GO:0033650)
- P19711: located in, IDA PMID:19887001

host cell nucleus (cellular component, GO:0042025)
- P19711: located in, IDA PMID:19887001

protein-DNA complex (cellular component, GO:0032993)
- P19711: part of, IDA PMID:18033802

ribonucleoprotein complex (cellular component, GO:1990904)
- P19711: part of, IDA PMID:18033802

virion membrane (cellular component, GO:0055036)
- P19711: located in, ISS

DNA binding (molecular function, GO:0003677)
- P19711: enables, IDA PMID:18033802

DNA/DNA annealing activity (molecular function, GO:1990814)
- P19711: enables, IDA PMID:18033802

RNA binding (molecular function, GO:0003723)
- P19711: enables, IEP PMID:18032507; enables, IDA PMID:18033802

RNA strand annealing activity (molecular function, GO:0033592)
- P19711: enables, IDA PMID:18033802

identical protein binding (molecular function, GO:0042802)
- P19711: enables, IPI with UniProtKB:P19711 PMID:23569276

protein binding (molecular function, GO:0005515)
- P19711: enables, IPI with UniProtKB:Q95J56 PMID:11533209; enables, IPI with UniProtKB:F1MUM9 (occurs in host cell cytoplasm) PMID:24500065; enables, IPI with UniProtKB:P68103 PMID:11714969

ribonuclease T2 activity (molecular function, GO:0033897)
- P19711: enables, ISS
